microRNA: gga-miR-1662
Species: Gallus gallus
Database: miRDB v6.0
Method: targets predicted by MirTarget, scored from 50 to 100; a score above 80 is most likely real

Predicted targets, score 80 to 90 (38):
A1CF, ANK3, ARL13B, CADM2, CHD1, CTDSPL2, DHTKD1, DNM3, DTD1, DYM, FGF20, FOXN1, GAB3, HS6ST3, ITGB1BP1, KATNBL1, KCNB2, KIAA0319, KLHL28, MAN2A1, MARCHF5, MLXIP, PAPD4, PPP1CB, PRDM11,
RAPGEF2, RBMS3, RELCH, RNF111, RPS6KA1, SBNO1, TBCCD1, THAP12, TIAM1, TM2D1, TTC39C, UQCR10, YPEL5

Predicted targets, score 90 to 100 (12):
- WDR36 (WD repeat domain 36)
- PPP4R4 (protein phosphatase 4 regulatory subunit 4)
- LOC101747645 (translation initiation factor IF-2-like)
- ARHGAP33L2 (Rho GTPase activating protein 33 like 2)
- SEC24B (SEC24 homolog B, COPII coat complex component)
- PASD1 (PAS domain containing 1)
- CCZ1 (CCZ1 vacuolar protein trafficking and biogenesis associated homolog (S. cerevisiae))
- C23H1ORF109 (chromosome 23 open reading frame, human C1orf109)
- PNISR (PNN interacting serine and arginine rich protein)
- CYP7A1 (cytochrome P450 family 7 subfamily A member 1)
- AP3B1 (adaptor related protein complex 3 beta 1 subunit)
- PKP1 (plakophilin 1)

Transcript models since retired from RefSeq, score 80 or more (25):
- NM_204265
- XM_004937324
- XM_004938382
- XM_004940823
- XM_015276030
- XM_015276031
- XM_015276033
- XM_015277237
- XM_015278643
- XM_015278653
- XM_015278746
- XM_015280415
- XM_015285308
- XM_015286805
- XM_015286807
- XM_015287191
- XM_015287192
- XM_015287193
- XM_015287341
- XM_015287355
- XM_015292433
- XM_015298865
- XM_015299657
- XM_416699
- XM_418870
